# FRS-mediated FGFR2 Signaling R-HSA-5654700

Organism: Homo sapiens
Source: Enrichr library Reactome 2022
Set type: genes taking part in a curated pathway
Resource: https://reactome.org/download-data

Genes (24):
FGF10 PTPN11 FGF5 FGF13 FGF9 FGF3 FGF6 FGF4 NRAS HRAS FGF8 FGF20 FRS2 FGF18 FGF17 FGFR2 GRB2 FGF23 SOS1 FGF7 FGF1 FRS3 FGF22 FGF16
